SCF complex assembly
Bos taurus, Gene Ontology annotations

The aggregation, arrangement and bonding together of a set of components to form the SKP1-Cullin/Cdc53-F-box protein ubiquitin ligase (SCF) complex.

Identifier: GO:0010265
Parent terms: is a protein-containing complex assembly
Aspect: biological process
Evidence codes: IBA biological aspect of ancestor; IEA electronic annotation; ISS sequence or structural similarity

Genes annotated directly (2):
- CAND1 (cullin associated and neddylation dissociated 1): involved in, IEA; ISS; IBA
- CAND2 (cullin associated and neddylation dissociated 2 (putative)): involved in, IEA; IBA
